# glucose 1-dehydrogenase (NADP+) activity

Organism: Sus scrofa
Source: Gene Ontology annotations
Aspect: molecular function
Evidence codes: IEA electronic annotation

Catalysis of the reaction: D-glucose + NADP+ = D-glucono-1,5-lactone + NADPH.

Genes annotated directly (1):
- DHDH (dihydrodiol dehydrogenase): enables, IEA

Identifier: GO:0047935
Parent terms: is a glucose 1-dehydrogenase [NAD(P)+] activity
